Organism: Homo sapiens
Source: Biocyc, Enrichment Map gene sets

Genes (5):
NMRK2, NMNAT3, NMNAT1, NMNAT2, NMRK1

Pathway: NAD salvage pathway IV (from nicotinamide riboside)
Identifier: PWY3O-4106
